alveolar rhabdomyosarcoma
Xenopus laevis, Alliance of Genome Resources disease annotations

A form of RHABDOMYOSARCOMA occurring mainly in adolescents and young adults, affecting muscles of the extremities, trunk, orbital region, etc. It is extremely malignant, metastasizing widely at an early stage. Few cures have been achieved and the prognosis is poor. 'Alveolar' refers to its microscopic appearance simulating the cells of the respiratory alveolus. (Holland et al., Cancer Medicine, 3d ed, p2188)

Identifier: DOID:4051
Synonyms: alveolar childhood rhabdomyosarcoma; alveolar rhabdomyosarcomas; FOXO1-RELATED CONDITION; pediatric alveolar rhabdomyosarcoma; rhabdomyosarcoma 2; RMS2
Parent terms: is a rhabdomyosarcoma
Evidence codes: IEA electronic annotation

Associated genes (6):
- foxo1.L (forkhead box O1 L homeolog): implicated via orthology, IEA based on FOXO1 (Hsa)
- foxo1.S (forkhead box O1 S homeolog): implicated via orthology, IEA based on FOXO1 (Hsa)
- pax3.L (paired box 3 L homeolog): implicated via orthology, IEA based on PAX3 (Hsa)
- pax3.S (paired box 3 S homeolog): implicated via orthology, IEA based on PAX3 (Hsa)
- pax7.L (paired box 7 L homeolog): implicated via orthology, IEA based on PAX7 (Hsa)
- pax7.S (paired box 7 S homeolog): implicated via orthology, IEA based on PAX7 (Hsa)
